microRNA set: NONMMUG006103
Species: Mus musculus
Database: miEAA, NPInter precursor

microRNAs (2):
mmu-mir-27a, mmu-mir-27b
